Relations of Homo sapiens PPP1R26 in curated interaction databases, through Pathway Commons

PPP1R26 interacts with CELSR3 (IntAct) [PMID 12421765, 14681467]; GOLGA2 (IntAct) [PMID 32296183]; H2AC4 (IntAct/BioGRID) [PMID 30021884]; H2AC8 (IntAct/BioGRID) [PMID 30021884]; HNRNPA1 (IntAct/BioGRID) [PMID 30021884]; HNRNPM (IntAct/BioGRID) [PMID 30021884]; HOOK2 (IntAct/BioGRID) [PMID 32296183]; NXF1 (BioGRID) [PMID 22658674]; PPP1CA (IntAct/BioGRID) [PMID 15231748, 19389623]; PRNP (BioGRID) [PMID 36543142]; RB1 (BioGRID) [PMID 26442585]; TNIP2 (BioGRID) [PMID 27609421]; TOP3B (BioGRID) [PMID 35748872]; TRAF2 (IntAct) [PMID 32296183]; TRIB3 (IntAct/BioGRID) [PMID 32296183]; UTP20 (IntAct/BioGRID) [PMID 16053918].